Cell type: Basophil, Blood
Species: Homo sapiens
Database: CellMarker 2.0
Cell Ontology: CL:0000767
Papers: Human basophils express CD22 without expression of CD19. Cytometry 1999 (PMID 10520197) | Basophil responses to chemokines are regulated by both sequential and cooperative receptor signaling. Journal of immunology (Baltimore, Md. : 1950) 2000 (PMID 11120855) | Individual hymenoptera venom compounds induce upregulation of the basophil activation marker ectonucleotide pyrophosphatase/phosphodiesterase 3 (CD203c) in sensitized patients. International archives of allergy and immunology 2002 (PMID 12403934) | Influence of the diluent on the effect of highly diluted histamine on basophil activation. Homeopathy : the journal of the Faculty of Homeopathy 2003 (PMID 12587990) | Sensitive flow cytometric method to test basophil activation influenced by homeopathic histamine dilutions. Forschende Komplementarmedizin und klassische Naturheilkunde = Research in 2004 (PMID 14707480) | Effects of a new nutraceutical ingredient on allergen-induced sulphidoleukotrienes production and CD63 expression in allergic subjects. International immunopharmacology 2008 (PMID 18817894) | Inhibition of basophil activation by histamine: a sensitive and reproducible model for the study of the biological activity of high dilutions. Homeopathy : the journal of the Faculty of Homeopathy 2009 (PMID 19945674) | Effect on cell surface markers following allergen-induced desensitization of human whole-blood basophils. International archives of allergy and immunology 2010 (PMID 20558998)
Tissue: Blood
Condition: normal

Marker genes (7):
- CD19 (CD19 molecule): experiment (PMID 10520197)
- HLA-DR: experiment (PMID 11120855)
- CD22 (CD22 molecule): experiment (PMID 10520197)
- CCR3 (C-C motif chemokine receptor 3): experiment (PMID 20608915, 26522756)
- IL3RA (interleukin 3 receptor subunit alpha): reported as CD123; experiment (PMID 12587990, 26522756, 31681279)
- ENPP3 (ectonucleotide pyrophosphatase/phosphodiesterase 3): reported as CD203c; experiment (PMID 12403934, 20558998, 28342911)
- CD63 (CD63 molecule): experiment (PMID 14707480, 18817894, 19945674, 20558998, 21421855, 26184676, 28342911)
